Organism: Homo sapiens
Source: Enrichr library Virus-Host PPI P-HIPSTer 2020
Set type: human proteins that interact, or are predicted to interact, with a virus or viral protein
Resource: http://phipster.org/

Genes (15):
- ACTA1 (actin alpha 1, skeletal muscle)
- ACTB (actin beta)
- ATM (ATM serine/threonine kinase)
- B2M (beta-2-microglobulin)
- CD55 (CD55 molecule (Cromer blood group))
- CXADR (CXADR cell adhesion molecule)
- GRB2 (growth factor receptor bound protein 2)
- HLA-DMA (major histocompatibility complex, class II, DM alpha)
- NMT1 (N-myristoyltransferase 1)
- SQSTM1 (sequestosome 1)
- SRC (SRC proto-oncogene, non-receptor tyrosine kinase)
- STAT1 (signal transducer and activator of transcription 1)
- STAT3 (signal transducer and activator of transcription 3)
- UBC (ubiquitin C)
- UBD (ubiquitin like modifier D)

Gene set: Echovirus E17 VP4
